Organism: Homo sapiens
Source: Gene Ontology annotations
Aspect: biological process
Further genes annotated only to more specific terms: 363
Evidence codes: IBA biological aspect of ancestor; IC inferred by curator; IDA direct assay; IEA electronic annotation; IGI genetic interaction; IMP mutant phenotype; ISS sequence or structural similarity; NAS non-traceable author statement; TAS traceable author statement

Genes annotated directly (360):
- ACER2: involved in, IDA PMID:16940153
- ACER3: involved in, IMP PMID:20068046
- ACTB: involved in, NAS PMID:29374058
- ACTL6A: involved in, NAS PMID:29374058
- ACTL6B (actin like 6B): involved in, NAS PMID:29374058
- ADAM10: involved in, IMP PMID:18373975
- ADAM17: involved in, IMP PMID:18373975
- ADRA1D: involved in, TAS PMID:10860850
- ADRA2A: involved in, TAS PMID:10896916
- AIF1: involved in, IDA PMID:19745784
- AKR1C2: involved in, IDA (happens during cellular response to prostaglandin D stimulus; occurs in epithelial cell of prostate) PMID:18508192
- AKR1C3: involved in, IDA (happens during cellular response to prostaglandin D stimulus; occurs in epithelial cell of prostate) PMID:18508192; IDA (happens during response to estrogen; happens during response to prostaglandin) PMID:20036328; IMP PMID:21851338
- AQP11: involved in, IMP PMID:30563120
- AR: involved in, IDA PMID:17277772
- AREG: involved in, IMP PMID:12743035; IBA; IEA
- ASH2L: involved in, IMP PMID:18245475
- BAMBI: involved in, IMP PMID:18838381
- BCAR3: involved in, IMP PMID:18722344
- BCL2: involved in, IGI with RNAcentral:URS000029D9F1_9606 PMID:28280358; IEA
- BCL7A: involved in, NAS PMID:29374058
- BCL7B (BAF chromatin remodeling complex subunit BCL7B): involved in, NAS PMID:29374058
- BCL7C: involved in, NAS PMID:29374058
- BICRA: involved in, NAS PMID:29374058
- BICRAL: involved in, NAS PMID:29374058
- BIRC5: involved in, TAS PMID:16344111
- BLOC1S2: involved in, IDA PMID:15381421
- BMP2 (bone morphogenetic protein 2): involved in, IMP PMID:24778011
- BMP4: involved in, IDA PMID:15516325; ISS; IBA
- BMP5: involved in, IDA PMID:15516325
- BMP6: involved in, NAS PMID:15516325
- BNC1: involved in, TAS PMID:8034748; IEA
- BRD9: involved in, NAS PMID:29374058
- BST1: involved in, IDA (occurs in precursor B cell) PMID:8202488
- C8orf17: involved in, NAS PMID:17143515
- CACUL1: involved in, IMP PMID:19829063
- CALR: involved in, IGI with CDKN1A PMID:14726956
- CAPN1 (calpain 1): involved in, TAS PMID:8702541
- CAPNS1: involved in, TAS PMID:8702541
- CASC11: acts upstream of, TAS PMID:31361039
- CCAR1: involved in, IMP PMID:23887938
- CCDC117: involved in, IMP PMID:30742009
- CCKBR: involved in, IDA PMID:10913157
- CCL14: involved in, TAS PMID:8551235
- CCND2: involved in, IMP PMID:24130168
- CCPG1: involved in, IMP PMID:20957177
- CD47: involved in, IDA PMID:15383453
- CD86: involved in, TAS PMID:7513726; IEA
- CDC25B: involved in, TAS PMID:8276402
- CDC7: involved in, IMP PMID:17102137
- CDCA7L: acts upstream of or within, IDA PMID:15994933
- CDK2: involved in, IDA PMID:10767298; IEA
- CDK4 (cyclin dependent kinase 4): involved in, IMP PMID:7603984
- CEACAM6: involved in, IMP PMID:25171863
- CEP131: involved in, IMP PMID:22797915
- CEP43: involved in, IDA PMID:17888034
- CGA: involved in, NAS PMID:20613903
- CHP2: involved in, IDA PMID:18815128; IDA PMID:21392185
- CHRNA7: involved in, IMP PMID:16280133; IMP PMID:17498763
- CLCF1 (cardiotrophin like cytokine factor 1): involved in, IDA PMID:10966616; IDA PMID:11285233; IEA
- CLDN5: involved in, IMP (occurs in brain microvascular endothelial cell) PMID:28961379
- CLEC11A (C-type lectin domain containing 11A): involved in, IDA PMID:11920266
- CLEC7A: involved in, IMP (occurs in keratinocyte) PMID:24721111
- CNOT6: involved in, IMP PMID:21233283
- CNOT6L: involved in, IMP PMID:21233283
- CNOT7 (CCR4-NOT transcription complex subunit 7): involved in, IMP PMID:19605561
- CNOT8 (CCR4-NOT transcription complex subunit 8): involved in, IMP PMID:19605561
- COPS9: involved in, IMP PMID:26456823
- CR1: involved in, IDA PMID:25742728
- CRIPTO: acts upstream of or within, IDA PMID:8006041 | involved in, TAS PMID:11857442
- CRKL: involved in, IMP PMID:25540073
- CRLF1: involved in, IDA PMID:10966616; IBA
- CRLF2: involved in, IDA PMID:11418668; IBA
- CSF1: acts upstream of or within, IDA PMID:10652277 | involved in, TAS PMID:2460758
- CSF1R: involved in, IMP (occurs in macrophage) PMID:20504948; IBA; IEA
- CSF2: involved in, IDA PMID:9722506; IEA
- CSF2RB: involved in, NAS PMID:33602937
- CSF3: involved in, TAS PMID:2420009; IEA
- CSNK2A1 (casein kinase 2 alpha 1): involved in, IDA PMID:20625391
- CSNK2A3 (casein kinase 2 alpha 3): involved in, IDA PMID:20625391
- CTF1: involved in, TAS PMID:7862649
- CTNNB1: involved in, ISS (part of outflow tract morphogenesis; occurs in outflow tract)
- CUL3: involved in, TAS PMID:9733711
- CX3CL1: involved in, IMP (occurs in stromal cell of endometrium) PMID:24294368
- CXCL10: involved in, TAS PMID:8798675; IEA
- CXCL5: involved in, TAS PMID:10463948
- CXCR2: involved in, IDA PMID:10438939
- CXCR3: involved in, IDA PMID:12782716
- DBF4B: involved in, IMP PMID:15668232
- DDRGK1 (DDRGK domain containing 1): involved in, IMP PMID:23675531
- DERL2: involved in, IDA PMID:11500051
- DHPS: involved in, TAS PMID:8549832
- DNAJA2: involved in, TAS PMID:9383053
- DPP4: involved in, IDA PMID:17549790
- DYNAP: involved in, IDA PMID:20978158; IBA
- EAPP: acts upstream of or within, IDA PMID:15716352
- EDN1 (endothelin 1): involved in, IDA PMID:17078114; IDA PMID:1917960; IEA
- EDN2: involved in, IDA PMID:1917960
- EDN3: acts upstream of or within, IDA PMID:22897442
- EFNB2: involved in, IMP (results in division of pericyte) PMID:26268439
- EGF: acts upstream of or within, IDA PMID:7736574 | involved in, IDA PMID:15611079; IMP PMID:18722344; IDA PMID:20388803; IBA; 1 more
- EGFR: acts upstream of or within, IDA PMID:7736574 | involved in, IMP PMID:27057632
- EGR4: involved in, TAS PMID:1658795
- EMP2: involved in, IMP PMID:24814193
- EPCAM: involved in, IDA PMID:15195135
- EPGN: involved in, IDA PMID:15611079; IBA; IEA
- EPHA4: involved in, IGI with RNAcentral:URS0000237AF9_9606 PMID:28795314
- EPO: involved in, IDA PMID:9722506; IEA
- ERBB4: involved in, IMP PMID:8617750; IMP PMID:9135143; IEA
- EREG: involved in, IDA PMID:10681561; ISS; IBA; IEA
- ESM1: involved in, IDA (occurs in embryonic cell (metazoa)) PMID:11590178
- EZH2: involved in, IMP PMID:18713946
- FASTKD4: involved in, TAS PMID:9383053
- FBXO5: involved in, IMP PMID:17234884
- FER: involved in, TAS PMID:20111072; IMP PMID:25540073
- FGF1: acts upstream of or within, IGI with UniProtKB:P16092 PMID:18187602; IGI with UniProtKB:P21803 PMID:18187602; IGI with UniProtKB:Q03142 PMID:18187602; IGI with UniProtKB:Q61851 PMID:18187602; 2 more | involved in, IMP PMID:18441324; IMP PMID:23469107; IBA; IEA
- FGF18: involved in, TAS PMID:9742123; IBA
- FGF19: acts upstream of or within, IGI with UniProtKB:P16092 PMID:18187602; IGI with UniProtKB:P21803 PMID:18187602; IGI with UniProtKB:Q03142 PMID:18187602; IGI with UniProtKB:Q61851 PMID:18187602 | involved in, IBA
- FGF2: acts upstream of or within, IDA PMID:2161540; IGI with FGFR1 PMID:8663044; IGI with FGFR2 PMID:8663044 | involved in, TAS PMID:2435575; IBA; IEA
- FGF20: involved in, TAS PMID:11306498; IBA
- FGF3: acts upstream of or within, IGI with FGFR1 PMID:8663044; IGI with FGFR2 PMID:8663044 | involved in, IBA; IEA
- FGF4: acts upstream of or within, IGI with FGFR1 PMID:8663044; IGI with FGFR2 PMID:8663044 | involved in, TAS PMID:2959959; IBA
- FGF5 (fibroblast growth factor 5): acts upstream of or within, IDA PMID:3211147; IGI with FGFR1 PMID:8663044; IGI with FGFR2 PMID:8663044 | involved in, IBA
- FGF6: acts upstream of or within, IGI with FGFR1 PMID:8663044; IGI with FGFR2 PMID:8663044 | involved in, IBA
- FGF7: acts upstream of or within, IGI with FGFR2 PMID:8663044 | involved in, TAS PMID:2915979
- FGF8: involved in, IDA PMID:17265164; IBA
- FGF9: acts upstream of or within, IDA PMID:8321227 | involved in, IBA
- FGFR1: acts upstream of or within, IGI with FGF1 PMID:8663044; IGI with FGF4 PMID:8663044; IGI with FGF2 PMID:8663044; IGI with FGF6 PMID:8663044; 2 more | involved in, IMP PMID:8622701; IDA PMID:8663044; IEA; IBA
- FGFR2: acts upstream of or within, IGI with FGF1 PMID:8663044; IGI with FGF4 PMID:8663044; IGI with FGF2 PMID:8663044; IGI with FGF6 PMID:8663044; 5 more | involved in, IMP PMID:15629145; IDA PMID:8663044; IEA; IBA
- FGFR3: acts upstream of or within, IGI with FGF1 PMID:8663044; IGI with FGF4 PMID:8663044; IGI with FGF2 PMID:8663044; IGI with UniProtKB:P12304 PMID:8663044; 2 more | involved in, IMP PMID:11294897; IMP PMID:8663044; IEA; IBA
- FGFR4 (fibroblast growth factor receptor 4): acts upstream of or within, IGI with FGF1 PMID:8663044; IGI with FGF4 PMID:8663044; IGI with FGF2 PMID:8663044; IGI with FGF6 PMID:8663044; 2 more | involved in, IDA PMID:8663044; IEA; IBA
- FLT1: involved in, TAS PMID:10748050; IBA
- FLT3: involved in, TAS PMID:19549778; TAS PMID:7507245; IBA
- FLT3LG: involved in, IDA PMID:8180375; IBA; IEA
- FLT4: involved in, IMP PMID:19779139; IMP PMID:7675451; IBA
- FN1: involved in, IDA (occurs in smooth muscle cell of trachea) PMID:25834989
- FOLR2: involved in, IMP PMID:19116913
- FOSL1: involved in, TAS PMID:8230424
- FOXM1: involved in, IMP PMID:19696738
- FSHB: involved in, NAS PMID:20613903
- GAB2 (GRB2 associated binding protein 2): involved in, IDA PMID:19172738
- GAREM1: involved in, IDA PMID:19509291
- GDF9: involved in, IDA PMID:19366876
- GDNF: acts upstream of or within, IDA PMID:22897442
- GHRH: involved in, IDA PMID:12867592; IEA
- GHRHR: involved in, IDA PMID:12867592; IBA; IEA
- GID8: involved in, IMP PMID:28829046
- GLI1: involved in, IMP PMID:12165851
- GLP2R: involved in, TAS PMID:9990065
- GNAI2: involved in, IMP PMID:21079996; IEA
- GPER1: involved in, IMP PMID:20551055
- GREM1: involved in, IDA PMID:16545136
- GRK5: involved in, IMP PMID:22099983
- HAS2: involved in, IMP PMID:22016393
- HCK: involved in, IMP PMID:10092522; IEA
- HDAC1: involved in, IMP PMID:18347167; IEA
- HDAC2: involved in, IMP PMID:18347167; IEA
- HDAC4: involved in, IMP PMID:18850004
- HELZ (helicase with zinc finger): involved in, IMP PMID:21765940
- HES5: involved in, IMP PMID:17849174
- HILPDA: involved in, IDA PMID:15930302; IEA
- HMGN5: involved in, IMP PMID:20531280
- HOTAIR (HOX transcript antisense RNA): acts upstream of, IMP PMID:33102210
- HOXC10: involved in, TAS PMID:10835276
- HPSE: involved in, IMP PMID:12097647
- HRAS (HRas proto-oncogene, GTPase): involved in, IDA PMID:9765203; IBA
- HTR1A: involved in, TAS PMID:1330092
- HTR2B: involved in, IDA PMID:15625277; IMP PMID:15925089
- IADEN: involved in, IMP PMID:29245011
- IGF1: involved in, IDA PMID:12746903; IMP PMID:19578119; IDA PMID:7688386; IDA PMID:9722506; 1 more
- IGF1R: involved in, TAS PMID:10749889; IMP PMID:12138094
- IGF2: involved in, IC PMID:11500939; IDA PMID:28873464
- IL10: involved in, NAS PMID:31611251
- IL10RA: involved in, NAS PMID:31611251
- IL10RB: involved in, NAS PMID:31611251
- IL11: involved in, IDA PMID:2145578; IBA; IEA
- IL12RB2 (interleukin 12 receptor subunit beta 2): involved in, TAS PMID:8943050; IBA
- IL15 (interleukin 15): involved in, TAS PMID:10851076; IEA
- IL1B: involved in, IDA PMID:25204733
- IL2: involved in, TAS PMID:8476561
- IL21: acts upstream of or within, IDA PMID:17673207
- IL3: involved in, NAS PMID:33602937; TAS PMID:9551928; IDA PMID:9722506; ISS
- IL31RA (interleukin 31 receptor A): involved in, IDA PMID:11877449; IBA
- IL34: involved in, IDA PMID:18467591; IEA; IBA
- IL3RA: involved in, NAS PMID:33602937; IBA
- IL4: acts upstream of or within, IGI with RNAcentral:URS00003CF1AD_9606 (occurs in placental villous trophoblast) PMID:31432141
- IL6: involved in, IMP PMID:18719127; IDA PMID:2261637; IGI with RNAcentral:URS00004208C5_9606 PMID:25809226; IDA (occurs in peripheral blood mononuclear cell) PMID:31886314
- IL6R (interleukin 6 receptor): involved in, IMP PMID:18719127; IDA PMID:2261637; IBA
- IL6ST: involved in, IDA PMID:2261637; IGI with OSMR PMID:8999038; IBA
- IL7: involved in, TAS PMID:2643102
- IL7R: involved in, IDA PMID:11418668
- IL9: involved in, TAS PMID:1680606
- INS: involved in, IDA PMID:17925406; IDA PMID:7688386
- INSR: involved in, IC PMID:11500939; IMP PMID:12138094; IDA PMID:17925406
- IRS1: involved in, NAS PMID:17925406
- IRS2: involved in, NAS PMID:17925406
- ITGAV: involved in, IDA PMID:19578119; IEA
- ITGAX: involved in, IMP (occurs in endothelial cell of umbilical vein) PMID:30873824
- ITGB1BP1: involved in, IDA PMID:15703214
- KDM4C: involved in, IMP PMID:17277772
- KDR: involved in, IDA PMID:7929439; IBA
- KIF14: involved in, IDA PMID:24784001; IMP PMID:24854087
- KIF20B: involved in, IMP PMID:12740395; IMP PMID:17409436; ISS; IEA
- KIT (KIT proto-oncogene, receptor tyrosine kinase): involved in, IBA; IEA
- KITLG: involved in, IDA PMID:9722506; IBA; IEA
- KMT2D: involved in, IMP PMID:16603732
- KRT6A: involved in, NAS PMID:7543104
- LACRT: involved in, IDA PMID:11419941; IDA PMID:16982797
- LAMC2: involved in, IMP PMID:24091622
- LGMN: involved in, IMP PMID:21237226
- LIF: acts upstream of or within, IDA PMID:7957045 | involved in, IDA PMID:8999038; IBA
- LIFR: acts upstream of or within, IDA PMID:7957045 | involved in, IDA PMID:8999038; IBA
- LINC00941: acts upstream of, IMP PMID:32691935
- LINC01134: involved in, IDA PMID:35477447
- LRP5: involved in, IDA PMID:9790987; IEA
- MAPK15: involved in, IDA PMID:20638370; IMP PMID:20733054
- MARCHF7 (membrane associated ring-CH-type finger 7): involved in, IMP PMID:29295817
- MATK: involved in, TAS PMID:8999872
- MAZ: involved in, IDA PMID:25487955
- MDM2: involved in, TAS PMID:7791904
- MIF: involved in, IDA PMID:10562313
- MIR1290: involved in, IDA PMID:23697990
- MIR132: involved in, IMP (occurs in pericyte) PMID:21868695
- MIR141: involved in, IMP PMID:16762633
- MIR19B1: involved in, ISS (occurs in embryo stage)
- MIR200B: involved in, IMP PMID:16762633
- MIR208A: involved in, IDA PMID:25023649; IMP PMID:26169693
- MIR21: involved in, IMP PMID:16762633; IDA PMID:18384814; IMP PMID:21219636; IDA PMID:21376256
- MIR372: involved in, IDA PMID:20190813
- MIR515-1: involved in, IMP PMID:20190813
- MIR519D: involved in, IDA PMID:20190813; IMP PMID:20190813; IDA PMID:29093007
- MIR520A: involved in, IDA PMID:20190813
- MIR520H: involved in, IMP PMID:20190813
- MIR590: involved in, IDA PMID:24288179
- MIR657: acts upstream of, NAS (occurs in monocyte) PMID:30362558
- MIR711: involved in, IMP PMID:26998141
- MLXIPL: involved in, IMP PMID:19995986
- MST1R: involved in, TAS PMID:10871856
- MVD: involved in, IMP PMID:9270019
- MYC: acts upstream of or within, IDA PMID:15994933 | involved in, IBA
- MZB1: involved in, IDA PMID:21688198; IEA
- NACC1: involved in, IMP PMID:17804717
- NAMPT: involved in, TAS PMID:8289818
- NANOGP8: involved in, IDA PMID:16623708; IEA
- NAP1L1: involved in, TAS PMID:8297347
- NCCRP1: involved in, IDA PMID:22087255
- NKX2-5: involved in, ISS PMID:8900537
- NKX3-1: involved in, IMP PMID:18360715
- NOP2: involved in, IDA PMID:1394192
- NOTCH1: involved in, IDA PMID:17849174; IMP PMID:20613903
- NOX1: involved in, IDA PMID:10485709
- NPM1: involved in, IDA PMID:22528486
- NRG1: involved in, IMP PMID:20682778
- NTF3: involved in, IDA PMID:23027130
- NTRK3: involved in, IDA PMID:23027130
- OSM: involved in, IDA PMID:8999038
- OSMR: involved in, IGI with IL6ST PMID:8999038; IBA
- PAK1: involved in, IMP (results in division of adult endothelial progenitor cell) PMID:23333386
- PDCD10: involved in, IDA PMID:17360971; IDA PMID:23541896
- PDF: involved in, IMP PMID:15489958
- PDGFA: acts upstream of or within, IDA PMID:16462734 | involved in, IDA PMID:10806482; IDA PMID:17470632; IDA PMID:2439522; IDA PMID:2836953; 3 more
- PDGFB: involved in, IDA PMID:16530387; IDA PMID:2439522; IDA PMID:2836953; IDA PMID:7073684; 1 more
- PDGFC: involved in, IDA PMID:10806482; IBA
- PDGFRA: involved in, IDA PMID:10806482; IMP PMID:2554309; IBA
- PDGFRB: involved in, IMP PMID:2554309; IBA
- PGF: involved in, IMP PMID:21215706; TAS PMID:9467961; IEA
- PITX2: involved in, ISS (part of outflow tract morphogenesis; occurs in outflow tract); IEA
- PKHD1: involved in, IMP (occurs in kidney tubule cell) PMID:19943112
- PLA2G1B: involved in, IDA PMID:1918029
- POU3F2: acts upstream of or within, IDA PMID:15024079
- PRAME: involved in, IDA PMID:16179254; IEA
- PRC1: involved in, IMP PMID:17409436
- PRDX3: involved in, IDA PMID:12011429
- PROX1 (prospero homeobox 1): involved in, IDA PMID:12198161; IEA
- PRTN3: involved in, TAS PMID:2598267
- PTGFR (prostaglandin F receptor): involved in, IMP (happens during cellular response to prostaglandin D stimulus; occurs in epithelial cell of prostate) PMID:18508192
- PTHLH: involved in, TAS PMID:10773581
- PTK2B: involved in, TAS PMID:10867021; IMP PMID:18765415; IEA
- PTN: involved in, IDA PMID:1733956; TAS PMID:2270483
- PTPN6: involved in, IMP PMID:19749791; IMP PMID:19838216
- RAB25: involved in, IDA PMID:15502842
- RARA: involved in, IMP PMID:20080953
- REG1A: involved in, TAS PMID:2332435; IBA
- RELA: involved in, IDA PMID:23091055
- RHOG: involved in, TAS PMID:1620121
- RPL23 (ribosomal protein L23): involved in, IMP PMID:19160485
- RPRD1B (regulation of nuclear pre-mRNA domain containing 1B): involved in, IDA PMID:22264791
- RPS15A: involved in, IDA PMID:15108328
- RPS4X: involved in, IMP PMID:1795030
- RPS6 (ribosomal protein S6): involved in, IMP PMID:17220279
- S100B: involved in, IBA; IEA
- S1PR2: involved in, TAS PMID:10617617
- S1PR3: involved in, TAS PMID:10617617
- SAPCD2: involved in, IMP PMID:23576022; IMP PMID:23704824
- SDCBP: involved in, IMP PMID:26539120; IEA
- SERTAD1: involved in, TAS PMID:6434876
- SFRP1: involved in, IDA PMID:10980594
- SFRP2: involved in, IDA PMID:10980594; IEA
- SHANK2: involved in, IMP PMID:32661924
- SHC1: involved in, TAS PMID:1623525; ISS
- SHH: involved in, IDA PMID:11331587; ISS
- SIRPG: involved in, IDA PMID:15383453
- SIRT1: involved in, IMP PMID:21807113
- SLAMF1: involved in, TAS PMID:7617038; IEA
- SLC25A33: involved in, IMP PMID:17596519
- SLC25A5: involved in, IMP PMID:19154410
- SLC35F6: involved in, IMP PMID:19154410
- SMAD4: involved in, ISS (part of atrioventricular valve formation; part of endocardial cushion development); IEA
- SMARCA2: involved in, NAS PMID:29374058
- SMARCA4: involved in, NAS PMID:29374058
- SMARCC1: involved in, NAS PMID:29374058
- SMARCD1: involved in, NAS PMID:29374058
- SOX4 (SRY-box transcription factor 4): involved in, IMP PMID:17875931
- SOX9: involved in, IMP PMID:20651055
- SPDYA: involved in, IDA PMID:11980914; IBA
- SRPK2: involved in, IDA PMID:18559500; IEA
- SS18: involved in, NAS PMID:29374058
- SSR1: involved in, TAS PMID:10437777
- STAMBP: involved in, TAS PMID:10383417
- STX3: involved in, IMP PMID:21720706
- STX4 (syntaxin 4): involved in, IMP PMID:21720706
- TBC1D8: involved in, TAS PMID:10373574
- TBX3: involved in, IDA PMID:12032820
- TCIRG1: involved in, TAS PMID:9806637
- TFAP2B: involved in, IDA PMID:17525748; IEA
- TGFA: involved in, IBA; IEA
- TGFB1: involved in, IDA PMID:10513816; IDA PMID:14633705; IMP PMID:26169693; IEA
- TGFB2 (transforming growth factor beta 2): involved in, IDA PMID:15896309; IEA
- TGFB3: involved in, IMP PMID:11158066; IEA
- TGFBR1: involved in, IMP PMID:14633705
- TGFBR2 (transforming growth factor beta receptor 2): involved in, TAS PMID:7761852; IEA
- THBS1: involved in, IDA (results in division of prostate stromal cell) PMID:24615654
- THORLNC: involved in, IMP PMID:29245011
- THPO: involved in, IDA (part of cellular response to chemokine) PMID:15337790
- TIAM1: involved in, IDA PMID:25032858
- TIMP1: involved in, IDA PMID:3839290
- TIPIN: involved in, IMP PMID:17102137
- TJP1: acts upstream of or within, IMP (occurs in brain microvascular endothelial cell) PMID:29771433
- TMEM250: involved in, IDA PMID:21667337
- TNFRSF11A (TNF receptor superfamily member 11a): involved in, TAS PMID:9367155
- TNFSF13: involved in, TAS PMID:9743536; IEA
- TNFSF4: involved in, TAS PMID:7913952
- TRPM4: involved in, IDA PMID:20625999
- TSHR: involved in, TAS PMID:7920658
- TSLP: involved in, IDA PMID:11418668; IMP PMID:11480573
- TSPAN31 (tetraspanin 31): involved in, TAS PMID:8134123
- TSPYL5: involved in, IMP PMID:20079711; IDA PMID:21170034
- TTK (TTK protein kinase): involved in, TAS PMID:1639825
- UFL1: acts upstream of or within, IMP PMID:20531390
- VEGFA: involved in, IMP (results in division of pericyte) PMID:26268439; IDA PMID:7929439; IEA
- VEGFC: involved in, TAS PMID:8617204; IEA
- VEGFD: involved in, TAS PMID:9479493; IEA
- VIP: involved in, TAS PMID:8389448
- VIPR1: involved in, TAS PMID:8389448
- WNT1 (Wnt family member 1): involved in, IDA PMID:16501043; IMP PMID:19778454
- WNT2: involved in, IDA PMID:10347172
- WWTR1 (WW domain containing transcription regulator 1): involved in, IDA PMID:18227151
- XBP1: involved in, IDA (occurs in endothelial cell of umbilical vein; part of positive regulation of angiogenesis) PMID:25656649; IGI with RNAcentral:URS00002C11C3_9606 (occurs in endothelial cell of umbilical vein; part of positive regulation of angiogenesis) PMID:25656649
- ZNF16: involved in, IDA PMID:21874239
- ZNF268: involved in, IMP PMID:23091055
- ZNF703: involved in, IDA PMID:21328542

Genes annotated directly: involved in, IEA (75):
EDNRB, PRAMEF19, PRAMEF6, AVPR1A, FNTB, KLF5, NANOGP1, PRAMEF2, CDKN1A, FASLG, PRAMEF20, NPY, NANOG, IL5, PRAMEF15, PRAMEF22, SSBP3, ATF3, GLCE, SHMT2, PRAMEF27, GRN, CAMP, ITGB3, NPY5R,
PRKAA1, PRAMEF14, PRAMEF13, PRAMEF11, SLC25A27, NLGN2, DMD, PRAMEF4, TRPC5, FZR1, JAK2, PDX1, PRAMEF33, HTR2A, CD38, PRAMEF26, IL24, NOTCH2, PRAMEF5, LEP, CBX8, WNT7A, PRAMEF18, AGER, AVP,
TP63, CXCL12, PRAMEF9, ZNF335, VEGFB, SYF2, PRAMEF8, PRAMEF7, CDX2, STAT3, PRAMEF10, AVPR2, PRAMEF25, PRAMEF1, PRAMEF12, CDC20, CA3, CASR, NMB, PRAMEF17, NOD2, ARNT2, CARM1, CAV3, CCND1

Genes annotated directly: involved in, ISS (14):
- CIB1 (calcium and integrin binding 1)
- CNBP (CCHC-type zinc finger nucleic acid binding protein)
- F2R (coagulation factor II thrombin receptor)
- GCNT2 (glucosaminyl (N-acetyl) transferase 2 (I blood group))
- HES1 (hes family bHLH transcription factor 1)
- IFNG (interferon gamma)
- NKX2-6 (NK2 homeobox 6)
- NTRK2 (neurotrophic receptor tyrosine kinase 2)
- OSR2 (odd-skipped related transciption factor 2)
- PHIP (PHIP subunit of CUL4-Ring ligase complex)
- PTEN (phosphatase and tensin homolog)
- RNF187 (ring finger protein 187)
- SCX (scleraxis bHLH transcription factor)
- TBX1 (T-box transcription factor 1)

Genes annotated directly: involved in, IBA (34):
BTC, CNTFR, CSF2RA, CSF3R, ERAS, FGF10, FGF16, FGF17, FGF21, FGF22, FGF23, GHR, HBEGF, IL11RA, IL12RB1, IL13RA2, IL23R, IL5RA, KRAS, LEPR, MEIS1, MEIS2, MEIS3, MEIS3P1, MEIS3P2,
NRAS, PDGFD, PRLR, REG1B, REG3A, REG3G, RTKN2, TPD52, TSC22D1

Genes annotated directly: involved in, ISS; IEA (6):
- DLL1 (delta like canonical Notch ligand 1)
- HCLS1 (hematopoietic cell-specific Lyn substrate 1)
- LYN (LYN proto-oncogene, Src family tyrosine kinase)
- POU3F3 (POU class 3 homeobox 3)
- PTK2 (protein tyrosine kinase 2)
- SINHCAF (SIN3-HDAC complex associated factor)

Complexes and other annotated entities (11):
- GBAF (SWI/SNF) ATP-dependent chromatin remodeling complex, ACTL6A-BICRA-SMARCA2 variant: involved in, NAS PMID:29374058
- GBAF (SWI/SNF) ATP-dependent chromatin remodeling complex, ACTL6A-BICRA-SMARCA4 variant: involved in, NAS PMID:29374058
- GBAF (SWI/SNF) ATP-dependent chromatin remodeling complex, ACTL6A-BICRAL-SMARCA2 variant: involved in, NAS PMID:29374058
- GBAF (SWI/SNF) ATP-dependent chromatin remodeling complex, ACTL6A-BICRAL-SMARCA4 variant: involved in, NAS PMID:29374058
- GBAF (SWI/SNF) ATP-dependent chromatin remodeling complex, ACTL6B-BICRA-SMARCA2 variant: involved in, NAS PMID:29374058
- GBAF (SWI/SNF) ATP-dependent chromatin remodeling complex, ACTL6B-BICRA-SMARCA4 variant: involved in, NAS PMID:29374058
- GBAF (SWI/SNF) ATP-dependent chromatin remodeling complex, ACTL6B-BICRAL-SMARCA2 variant: involved in, NAS PMID:29374058
- GBAF (SWI/SNF) ATP-dependent chromatin remodeling complex, ACTL6B-BICRAL-SMARCA4 variant: involved in, NAS PMID:29374058
- Heparanase complex: involved in, IMP PMID:12097647
- Interleukin-10 receptor-ligand complex: involved in, NAS PMID:31611251
- Interleukin-3 receptor-ligand complex: involved in, NAS PMID:33602937

GO term: positive regulation of cell population proliferation
Any process that activates or increases the rate or extent of cell proliferation.
Identifier: GO:0008284
Synonyms: up regulation of cell proliferation; up-regulation of cell proliferation; upregulation of cell proliferation
Parent terms: is a regulation of cell population proliferation; is a positive regulation of cellular process
Regulates: positively regulates cell population proliferation
Child terms with annotated genes: positive regulation of mesenchymal cell proliferation (10); positive regulation of skeletal muscle cell proliferation (2); positive regulation of osteoblast proliferation (9); positive regulation of cell proliferation by VEGF-activated platelet derived growth factor receptor signaling pathway (3); positive regulation of fibroblast proliferation (40); positive regulation of smooth muscle cell proliferation (92); positive regulation of epithelial cell proliferation (175); positive regulation of cardiac muscle cell proliferation (26); positive regulation of glial cell proliferation (17); positive regulation of growth plate cartilage chondrocyte proliferation (1); positive regulation of fat cell proliferation (2); positive regulation of leukocyte proliferation (135); positive regulation of hair follicle cell proliferation (1); positive regulation of cell proliferation in bone marrow (5); positive regulation of chorionic trophoblast cell proliferation (1); positive regulation of cell proliferation involved in kidney development (9); positive regulation of chondrocyte proliferation (4); positive regulation of trophectodermal cell proliferation (1); positive regulation of germ cell proliferation (1); positive regulation of mammary stem cell proliferation (1); positive regulation of cell proliferation involved in heart morphogenesis (5); positive regulation of neural precursor cell proliferation (33); positive regulation of myoblast proliferation (9); positive regulation of stem cell proliferation (31)
